Organism: Mus musculus
Source: MSigDB 2026.2.Mm, GO biological process

Members (146):
- Bag1 (BCL2-associated athanogene 1)
- Csf1r (colony stimulating factor 1 receptor)
- Nr1d1 (nuclear receptor subfamily 1, group D, member 1)
- Rnf112 (ring finger protein 112)
- Ctnnb1 (catenin beta 1)
- Tlr2 (toll-like receptor 2)
- Lyn (Lyn proto-oncogene, Src family tyrosine kinase)
- Rheb (Ras homolog enriched in brain)
- Ufl1 (UFM1 specific ligase 1)
- Il1b (interleukin 1 beta)
- Gpr37l1 (G protein-coupled receptor 37-like 1)
- Cdkn2b (cyclin dependent kinase inhibitor 2B)
- Tert (telomerase reverse transcriptase)
- Il6st (interleukin 6 signal transducer)
- Tspo (translocator protein)
- Daam2 (dishevelled associated activator of morphogenesis 2)
- Lrp2 (low density lipoprotein receptor-related protein 2)
- Gsx2 (GS homeobox 2)
- Bmp4 (bone morphogenetic protein 4)
- Nog (noggin)
- Mdk (midkine)
- Fgf9 (fibroblast growth factor 9)
- Qki (quaking, KH domain containing RNA binding)
- Tmem98 (transmembrane protein 98)
- Gdpd2 (glycerophosphodiester phosphodiesterase domain containing 2)
- Egfr (epidermal growth factor receptor)
- Nf2 (neurofibromin 2)
- Trp73 (transformation related protein 73)
- Shh (sonic hedgehog signaling molecule)
- Sox10 (SRY (sex determining region Y)-box 10)
- Ldlr (low density lipoprotein receptor)
- Pitx3 (paired-like homeodomain transcription factor 3)
- Ptn (pleiotrophin)
- Tenm4 (teneurin transmembrane protein 4)
- Gfap (glial fibrillary acidic protein)
- Fas (Fas cell surface death receptor)
- Tgfb1 (transforming growth factor, beta 1)
- Atoh1 (atonal bHLH transcription factor 1)
- Ezh2 (enhancer of zeste 2 polycomb repressive complex 2 subunit)
- Nkx6-1 (NK6 homeobox 1)
- Rnf10 (ring finger protein 10)
- Mecp2 (methyl CpG binding protein 2)
- Il34 (interleukin 34)
- Ptprz1 (protein tyrosine phosphatase receptor type Z, polypeptide 1)
- Mir219a-1 (microRNA 219a-1)
- Drd3 (dopamine receptor D3)
- Sirt2 (sirtuin 2)
- Tnfrsf1b (tumor necrosis factor receptor superfamily, member 1b)
- Hdac2 (histone deacetylase 2)
- Trf (transferrin)
- Nr2e1 (nuclear receptor subfamily 2, group E, member 1)
- Opcml (opioid binding protein/cell adhesion molecule-like)
- Cntfr (ciliary neurotrophic factor receptor)
- Rtn4 (reticulon 4)
- Il6 (interleukin 6)
- Atxn1 (ataxin 1)
- Hes1 (hes family bHLH transcription factor 1)
- Nkx6-2 (NK6 homeobox 2)
- Zfp488 (zinc finger protein 488)
- Idh2 (isocitrate dehydrogenase 2 (NADP+), mitochondrial)
- Hdac1 (histone deacetylase 1)
- Hes5 (hes family bHLH transcription factor 5)
- Mfn2 (mitofusin 2)
- Nrg1 (neuregulin 1)
- Prkch (protein kinase C, eta)
- Ntrk3 (neurotrophic tyrosine kinase, receptor, type 3)
- Vim (vimentin)
- Prmt5 (protein arginine N-methyltransferase 5)
- Dag1 (dystroglycan 1)
- Gjc2 (gap junction protein, gamma 2)
- Tnf (tumor necrosis factor)
- Prpf19 (pre-mRNA processing factor 19)
- Mtor (mechanistic target of rapamycin kinase)
- Ptpra (protein tyrosine phosphatase receptor type A)
- Lif (leukemia inhibitory factor)
- Id2 (inhibitor of DNA binding 2)
- Fgfr3 (fibroblast growth factor receptor 3)
- Spint1 (serine protease inhibitor, Kunitz type 1)
- Mir23a (microRNA 23a)
- Nkx2-2 (NK2 homeobox 2)
- Slc7a5 (solute carrier family 7 (cationic amino acid transporter, y+ system), member 5)
- Ntm (neurotrimin)
- Clcf1 (cardiotrophin-like cytokine factor 1)
- Lin28a (lin-28 homolog A)
- Zfp365 (zinc finger protein 365)
- Egr2 (early growth response 2)
- Sox8 (SRY (sex determining region Y)-box 8)
- Lta (lymphotoxin A)
- Clcn2 (chloride channel, voltage-sensitive 2)
- Prkci (protein kinase C, iota)
- Mir219a-2 (microRNA 219a-2)
- Rela (Rela proto-oncogene, NFKB subunit)
- Enpp2 (ectonucleotide pyrophosphatase/phosphodiesterase 2)
- Clec16a (C-type lectin domain family 16, member A)
- Cysltr2 (cysteinyl leukotriene receptor 2)
- Bin1 (bridging integrator 1)
- Ascl2 (achaete-scute family bHLH transcription factor 2)
- Hmga2 (high mobility group AT-hook 2)
- Dlx1 (distal-less homeobox 1)
- Atf5 (activating transcription factor 5)
- Negr1 (neuronal growth regulator 1)
- Adcyap1 (adenylate cyclase activating polypeptide 1)
- Ntf3 (neurotrophin 3)
- Etv5 (ets variant 5)
- Cntf (ciliary neurotrophic factor)
- Id4 (inhibitor of DNA binding 4)
- Runx2 (runt related transcription factor 2)
- E2f1 (E2F transcription factor 1)
- Pparg (peroxisome proliferator activated receptor gamma)
- Mbd1 (methyl-CpG binding domain protein 1)
- Dusp10 (dual specificity phosphatase 10)
- Serpine2 (serine (or cysteine) peptidase inhibitor, clade E, member 2)
- Lingo1 (leucine rich repeat and Ig domain containing 1)
- Sox11 (SRY (sex determining region Y)-box 11)
- Kdm4a (lysine (K)-specific demethylase 4A)
- Abcc8 (ATP-binding cassette, sub-family C member 8)
- Synj1 (synaptojanin 1)
- Mycn (Mycn proto-oncogene, bHLH transcription factor)
- Trem2 (triggering receptor expressed on myeloid cells 2)
- Cysltr1 (cysteinyl leukotriene receptor 1)
- Plag1 (pleiomorphic adenoma gene 1)
- Cers2 (ceramide synthase 2)
- Il33 (interleukin 33)
- Dlx2 (distal-less homeobox 2)
- Flt1 (FMS-like tyrosine kinase 1)
- Olig2 (oligodendrocyte transcription factor 2)
- Igf1 (insulin-like growth factor 1)
- Ppp1cc (protein phosphatase 1 catalytic subunit gamma)
- Notch1 (notch 1)
- F2 (coagulation factor II)
- Myb (Myb proto-oncogene, transcription factor)
- Dll3 (delta like canonical Notch ligand 3)
- Cxcr4 (C-X-C motif chemokine receptor 4)
- Ski (ski proto-oncogene)
- Actr3 (ARP3 actin-related protein 3)
- Myc (Myc proto-oncogene, bHLH transcription factor)
- Aspa (aspartoacylase)
- Dab1 (disabled 1)
- Ttbk1 (tau tubulin kinase 1)
- Mag (myelin-associated glycoprotein)
- Dicer1 (dicer 1, ribonuclease type III)
- Ptk2 (PTK2 protein tyrosine kinase 2)
- Myrf (myelin regulatory factor)
- Nf1 (neurofibromin 1)
- Arrb2 (arrestin, beta 2)
- Bmp2 (bone morphogenetic protein 2)

Gene set: GOBP_REGULATION_OF_GLIOGENESIS
regulation of gliogenesis
Exact source: GO:0014013
